# PMC8346236-NIHMS1724355-supplement-6.xlsx-mAEC Up genes-Tead peaks-Unnamed 2

Organism: Homo sapiens
Source: Enrichr library Rummagene signatures
Set type: gene sets mined from supplementary tables of open-access papers
Resource: https://rummagene.com/

Labelled up (18):
ATP2C2, CD38, DGAT2, HIF3A, KIAA0513, LY6G6C, MAP3K13, MICAL2, MLPH, NRP2, PLA2G7, RAB17, RAPH1, SCGB3A1, SEC11C, SLITRK6, TNF, VIPR1

Study: PMC8346236
